Term: ICD10:H269
Species: Homo sapiens
Database: DISEASES (Jensen lab), knowledge channel; confidence from 1 to 5

Genes annotated directly: confidence 4, UniProtKB-KW (99):
ABHD12, ABHD5, AGK, AGPS, ARL2, BFSP1, BFSP2, CHMP4B, CLPB, COL11A1, COL2A1, COPB1, CRYAA, CRYAB, CRYBA1, CRYBA2, CRYBA4, CRYBB1, CRYBB2, CRYBB3, CRYGB, CRYGC, CRYGD, CRYGS, CTDP1,
CYP27A1, DKC1, DMPK, DNMBP, EBP, EPG5, EPHA2, ERCC1, ERCC2, ERCC6, FAR1, FOXE3, FTL, FYCO1, GALK1, GALT, GCNT2, GFER, GJA1, GJA3, GJA8, GLS, GNPAT, HMX1, HSF4,
HYCC1, IARS2, INPP5K, KCNA4, KCNJ13, LEMD2, LIM2, LOC102724652, LONP1, LSS, MAF, MED27, MIP, MSMO1, MT-CYB, MVK, MYH9, NHS, NOP10, NUP188, OCRL, OPA3, PANK4, PEX7, PHYH,
PIK3C2A, PISD, PITX3, PSMC3, RAB3GAP1, RAB3GAP2, RDH11, RECQL4, SIPA1L3, SIX6, SLC16A12, SLC2A1, SLC33A1, SMG8, SRD5A3, TDRD7, TKFC, TRPM3, UNC45B, VCAN, VIM, VPS4A, VSX2, WFS1
